# Ehlers-Danlos syndrome spondylodysplastic type 3

Organism: Homo sapiens
Source: Alliance of Genome Resources disease annotations
Evidence codes: IAGP association of genotype and phenotype

An Ehlers-Danlos syndrome that has material basis in homozygous mutation in the zinc transporter gene SLC39A13 on chromosome 11p11 and that is characterized by short stature, hyperelastic skin and hypermobile joints, protuberant eyes with bluish sclerae, finely wrinkled palms, and characteristic radiologic features.

Associated genes (1):
- SLC39A13 (solute carrier family 39 member 13): implicated, IAGP PMID:18513683; IAGP

Identifier: DOID:0080739
Synonyms: EHLERS-DANLOS SYNDROME, SPONDYLOCHEIRODYSPLASTIC TYPE; SCD-EDS; SCDEDS; SLC39A13-RELATED CONDITION; spondylocheirodysplasia, Ehlers-Danlos syndrome-like
Parent terms: is a Ehlers-Danlos syndrome; is a osteochondrodysplasia
